Pathway: Quinethazone Action Pathway
Species: Homo sapiens
Database: SMPDB, Enrichment Map gene sets
Identifier: SMP0000091

Genes (31):
- SLC3A2 (solute carrier family 3 member 2)
- ATP1A2 (ATPase Na+/K+ transporting subunit alpha 2)
- SLC7A6 (solute carrier family 7 member 6)
- SCNN1D (sodium channel epithelial 1 subunit delta)
- SLC12A3 (solute carrier family 12 member 3)
- SCNN1G (sodium channel epithelial 1 subunit gamma)
- SLC14A2 (solute carrier family 14 member 2)
- SLC3A1 (solute carrier family 3 member 1)
- SLC7A9 (solute carrier family 7 member 9)
- SLC12A1 (solute carrier family 12 member 1)
- SLC12A6 (solute carrier family 12 member 6)
- SLC38A4 (solute carrier family 38 member 4)
- ATP1B3 (ATPase Na+/K+ transporting subunit beta 3)
- CLCNKA (chloride voltage-gated channel Ka)
- FXYD2 (FXYD domain containing ion transport regulator 2)
- NR3C2 (nuclear receptor subfamily 3 group C member 2)
- SCNN1A (sodium channel epithelial 1 subunit alpha)
- SCNN1B (sodium channel epithelial 1 subunit beta)
- SLC7A5 (solute carrier family 7 member 5)
- ATP1A3 (ATPase Na+/K+ transporting subunit alpha 3)
- ATP1B4 (ATPase Na+/K+ transporting family member beta 4)
- SLC22A6 (solute carrier family 22 member 6)
- SLC22A2 (solute carrier family 22 member 2)
- ATP1A4 (ATPase Na+/K+ transporting subunit alpha 4)
- SLC7A7 (solute carrier family 7 member 7)
- SLC1A1 (solute carrier family 1 member 1)
- ATP1A1 (ATPase Na+/K+ transporting subunit alpha 1)
- SLC6A20 (solute carrier family 6 member 20)
- ATP1B2 (ATPase Na+/K+ transporting subunit beta 2)
- SLC7A8 (solute carrier family 7 member 8)
- ATP1B1 (ATPase Na+/K+ transporting subunit beta 1)
